Organism: Homo sapiens
Source: Enrichr library Pfam Domains 2019
Set type: genes whose proteins contain a domain or belong to a family
Resource: https://pfam.xfam.org/

Genes (9):
AP1G1, AP1B1, GGA1, AP2A1, AP2B1, AP1G2, GGA2, AP2A2, GGA3

Gene set: Alpha adaptinC2
